Disease: autosomal recessive intellectual developmental disorder 1
Species: Homo sapiens
Database: Alliance of Genome Resources disease annotations
Description: An autosomal recessive intellectual developmental disorder that has material basis in homozygous mutation in the gene encoding neurotrypsin (PRSS12) on chromosome 4q25.
Identifier: DOID:0081177
Synonyms: intellectual disability, autosomal recessive 1; mental retardation, autosomal recessive 1; MRT1
Parent terms: is a autosomal recessive intellectual developmental disorder
Evidence codes: IAGP association of genotype and phenotype

Associated genes (1):
- PRSS12 (serine protease 12): implicated, IAGP
